# maturation of LSU-rRNA

Organism: Rattus norvegicus
Source: Gene Ontology annotations
Aspect: biological process
Evidence codes: IBA biological aspect of ancestor; IEA electronic annotation; ISO sequence orthology

Any process involved in the maturation of a precursor Large SubUnit (LSU) ribosomal RNA (rRNA) molecule into a mature LSU-rRNA molecule.

Genes annotated directly (2):
- Rpf2 (ribosome production factor 2 homolog): involved in, IEA
- Ddx55 (DEAD-box helicase 55): involved in, IBA; IEA; ISO

Genes annotated directly: involved in, IBA (11):
- Nop2 (NOP2 nucleolar protein)
- AC128901.1
- Rpf1 (ribosome production factor 1)
- Eif6 (eukaryotic translation initiation factor 6)
- ENSRNOG00000069707
- LOC134483817 (large ribosomal subunit protein eL8-like)
- LOC134486107 (large ribosomal subunit protein eL8-like)
- AABR07049918.1
- AABR07007121.1
- Las1l (LAS1-like, ribosome biogenesis factor)
- Rpl7a (ribosomal protein L7A)

Further genes annotated to more specific terms (24):
Bop1, ENSRNOG00000064315, Ftsj3, Gtpbp4, LOC120093238, LOC120097744, LOC134478854, Mak16, Nol9, Npm1, Nsa2, Pes1, Rbm34, Rpl35, Rpl35l1, Rpl35l2, Rpl37, Rpl37l1, Rpl37l4, Rpl7, Rpl7l1, Rrp15, Urb1, Wdr12

Identifier: GO:0000470
Parent terms: is a rRNA processing; part of ribosomal large subunit biogenesis
Child terms with annotated genes: maturation of LSU-rRNA from tricistronic rRNA transcript (SSU-rRNA, 5.8S rRNA, LSU-rRNA) (24)
